Organism: Xenopus laevis
Source: Alliance of Genome Resources disease annotations
Evidence codes: IEA electronic annotation

Associated genes (25):
- tp53.L (tumor protein p53 L homeolog): marker via orthology, IEA based on TP53 (Hsa)
- fgf2.S (fibroblast growth factor 2 S homeolog): marker via orthology, IEA based on FGF2 (Hsa)
- mmp9.2.L (matrix metallopeptidase 9 gene 2 L homeolog): marker via orthology, IEA based on MMP9 (Hsa)
- fgf2.L (fibroblast growth factor 2 L homeolog): marker via orthology, IEA based on FGF2 (Hsa)
- mmp9.S (matrix metallopeptidase 9 gene 1 S homeolog): marker via orthology, IEA based on MMP9 (Hsa)
- tnf.S (tumor necrosis factor S homeolog): marker via orthology, IEA based on TNF (Hsa)
- hif1a.L (hypoxia inducible factor 1 subunit alpha L homeolog): marker via orthology, IEA based on HIF1A (Hsa)
- il6.L (interleukin 6 L homeolog): marker via orthology, IEA based on IL6 (Hsa)
- mmp9.2.S (matrix metallopeptidase 9 gene 2 S homeolog): marker via orthology, IEA based on MMP9 (Hsa)
- vegfa.L (vascular endothelial growth factor A L homeolog): marker via orthology, IEA based on VEGFA (Hsa)
- cdkn1a.L (cyclin-dependent kinase inhibitor 1A L homeolog): marker via orthology, IEA based on CDKN1A (Hsa)
- cdkn1a.S (cyclin-dependent kinase inhibitor 1A S homeolog): marker via orthology, IEA based on CDKN1A (Hsa)
- tnf.L (tumor necrosis factor L homeolog): marker via orthology, IEA based on TNF (Hsa)
- mmp1.L (matrix metallopeptidase 1 L homeolog): marker via orthology, IEA based on MMP1 (Hsa)
- il1r1.S (interleukin 1 receptor type 1 gene 1 S homeolog): marker via orthology, IEA based on IL1R1 (Hsa)
- rela.S (RELA proto-oncogene, NF-kB subunit S homeolog): marker via orthology, IEA based on RELA (Hsa)
- hif1a.S (hypoxia inducible factor 1 subunit alpha S homeolog): marker via orthology, IEA based on HIF1A (Hsa)
- mmp2.S (matrix metallopeptidase 2 S homeolog): marker via orthology, IEA based on MMP2 (Hsa)
- rela.L (RELA proto-oncogene, NF-kB subunit L homeolog): marker via orthology, IEA based on RELA (Hsa)
- tlr2.S (toll like receptor 2 S homeolog): marker via orthology, IEA based on TLR2 (Hsa)
- tp53.S (tumor protein p53 S homeolog): marker via orthology, IEA based on TP53 (Hsa)
- tlr2.L (toll like receptor 2 L homeolog): marker via orthology, IEA based on TLR2 (Hsa)
- mmp1.S (matrix metallopeptidase 1 S homeolog): marker via orthology, IEA based on MMP1 (Hsa)
- il6.S (interleukin 6 S homeolog): marker via orthology, IEA based on IL6 (Hsa)
- vegfa.S (vascular endothelial growth factor A S homeolog): marker via orthology, IEA based on VEGFA (Hsa)

Disease: cholesteatoma of middle ear
A mass of KERATIN-producing squamous EPITHELIUM that resembles an inverted (suck-in) bag of skin in the MIDDLE EAR. It arises from the eardrum (TYMPANIC MEMBRANE) and grows into the MIDDLE EAR causing erosion of EAR OSSICLES and MASTOID that contains the INNER EAR.
Identifier: DOID:10964
Synonyms: aural cholesteatoma; aural cholesteatomas; cholesteatoma of middle ear and/or mastoid; cholesteatoma of middle ear and mastoid; cholesteatoma of the middle ear; epidermosis of ear
Parent terms: is a middle ear disease; is a cholesteatoma
